Factor: PALB2 (partner and localizer of BRCA2)
Organism: Homo sapiens
Source: GTRD 20.06 (part 2 of 2)
Method: at least one ChIP-seq meta-cluster of the factor in the promoter, -1000 to +100 bp from the transcription start site

Bound genes, continued:
DDX50, MTHFD1, CCDC121, VDAC2, COCH-AS1, GSG1, RPL34P5, JUND, HADHB, NACA, MBTPS1, HEXA-AS1, LBH, TXNRD1, RNF149, C1orf74, SLC35A4, KLRG1, SLC7A2, MRPS27, PLCD3, AVIL, AC008735.2, TYW5, SDR16C5,
GTF2E1, THOC5, CCDC66, TXN2, ZBTB20-AS3, DNAJB5, P4HB, PANK2, TRAFD1, RBM7, MDM4, ENSG00000248458, TANGO6, MIR6818, AC004053.1, GAS5, RB1CC1, ZNF26, ENSG00000180385, CARS1, GPN1, ENSG00000233902, IK, ITGA3, PNKP,
TRAPPC2, TNK2, EFTUD2, CFL1, TOMM6, STAT1, AL603756.1, MIR4679-1, NAP1L4, MRPS24, ENSG00000270673, TTC17, UBE2Q2P1, OR2M5, LRIG2, AL136295.7, ENSG00000224358, ENSG00000272661, LSM6, THBS3-AS1, DENND1A, GCC2, DPP8, PLEKHG6, HSP90B1,
DNAJB6, CCDC47, WBP11, PYCARD, SNORA31B, IRF1, LAMTOR2, CFDP1, EIF3J, KCNMA1-AS1, ZNF565, MIR1269B, SYNPO2, AL049795.2, ZMYM4, FHL1P1, TRPM7, TENT5B, SCYL1, DNAJA3, ITGA5, RPL26L1, ADIPOR2, VPS9D1, ENSG00000271361,
CCDC28A, AC011815.1, NFKB2, RNU5E-9P, HAMP, MRPL12, AL592146.1, CUL4A, FBXO30, PHTF1, THRAP3, CNP, TMEM209, AL392046.1, COX6B2, PSME3, GART, CNOT2, AC137834.2, AC016738.1, PARVB, SYS1, ENSG00000201423, CTDP1, ITFG2-AS1,
RPL36A-HNRNPH2, MIR3613, INO80, LOC124900228, MTFR1L, TLN2, NAP1L1, ENSG00000253799, CLIP1, BUD31, AL355472.2, PPP3CA, IL31RA, ENSG00000215483, PHF20L1, HARS1, RBM15, DYRK3, YWHAG, ZNF253, TMEM120A, CNNM3, CFAP298, FBXL5, ZBTB41,
TMCC1-DT, CENPT, ENSG00000223393, ENSG00000259943, NPRL3, KLHL5, SPRR2E, SHANK1, IFI27L1, FASTKD1, ROS1, ZNF165, CHAC2, PDZK1IP1, IGFBP7, MYH11, AC026726.1, POLR2H, ZNF721, DCP1A, TSPAN1, CNBD2, ASB16-AS1, ZNF449, MRTFA,
ACKR2, YDJC, DCTN4, LONRF1, WBP1, PHIP, PDF, MCM5, AC026780.1, UBE2E3, AC087292.1, LTK, RPL27, KCTD5, SEPTIN2, ARHGEF2, IRAK1BP1, ZNF594-DT, RNF103, MIA3, AC012181.2, AL138963.4, BSG, MAP1LC3B, ENSG00000273015,
ENSG00000146147, MAPKAPK5-AS1, TBC1D22A, AFMID, NAA38, GNL3L, AL158834.2, HMGN1, SAE1, PSMC6, SEMA6D, TRPV3, TMEM92, THUMPD3-AS1, AC099066.1, MAFF, AC074050.3, GOSR1, NEDD8, SRSF6, GLRX, IP6K1, SLC28A3-AS1, SFXN5, HMMR,
ZNF345, EIF4E2, ENSG00000256083, DLK2, EPN2, AHI1, ITGB3BP, CFAP45, LOC101927687, ENSG00000279753, FARS2, MAT2A, RN7SL784P, BLTP3B-DT, SAFB2, CHD2, ALB, HDAC11, KDM3A, SMARCD3, HNRNPM, PHLDB2, ZNF408, SPHK2, PWWP3A,
ENSG00000272772, NELL1-AS1, MIR194-1, NOP16, MIR141, ENSG00000271784, ZNF496, ZNF594, AC126768.1, UBXN4, MTND1P36, AL138966.2, NABP1, ENSG00000235408, STT3A-AS1, ENSG00000271793, RASSF9, ITPR1-DT, PABPC1, SLC37A3, AC005785.1, BLOC1S6, FBXL3, TRAPPC9, ENSG00000260475,
RNVU1-2A, NDUFB2-AS1, MUS81, MYL6B, PRELID1, AC034213.1, VDAC3, RMND5B, PAXBP1, NANP, EXOC1, VCP, CCT3, RSC1A1, HYPK, SIPA1L3, RNU2-17P, KLHDC2, RPLP2, AC005229.4, SNORD15A, ENSG00000278013, AC243654.1, STYXL1, H2BC8,
CCDC185, MBOAT7, HSPB2, MDH2, NCAPD3, RN7SKP283, PGM1, SLC25A20, DYNC1LI1, MPHOSPH10, SAT1, HEMK2, ODR4, XPO5, JADE2, MIR6746, TYMS, RGS5, RAB1A, GNL1, TSPAN14, MYO1B, MS4A13, TGS1, C1RL,
SNX9, AC012510.1, PLSCR1, PPP1R14B, ANKHD1, AC010336.1, HNRNPA3, AC009120.2, TSLIG2, DENND3, ZNF425, MIR1224, PPIA, GFUS, UBC, PUS7, ENSG00000224906, ENSG00000272888, GGA1, ENSG00000230658, ENSG00000226853, ENSG00000240050, SLC25A3, CFAP410, ENSG00000250027,
UBN2, FANCI, CRAT, KCTD16, AC007126.1, TRIP4, ENSG00000212978, NIF3L1, ERAP1, AC138932.5, KLHL7, HGS, AL161640.1, H2BC10, ENSG00000255234, ZNF180, HERPUD2-AS1, RASSF8-AS1, ENSG00000279469, OSBPL9, MTERF4, ENSG00000215905, CSMD1, TM4SF19-AS1, CFAP70,
H2BC7, AC121338.1, ENSG00000271664, AL162497.1, NOCT, EWSR1, CSTF2, ADGRL1, ENSG00000258633, TRIP12, NUP50, SLX9, CBR4, TMC4, ENSG00000269921, TIPE2, PRPF31, ATP5F1A, ENSG00000226200, ZNF569, DNAJA2, AL136309.4, UFSP2, PRR16, MAP3K13,
PHB2, CSNK1D, CENPL, ENAH, ENSG00000196295, ENSG00000275630, LOC124904154, ENSG00000255445, NCOR2, NME1-NME2, USP21, SLC17A3, SMARCAL1, TTC16, REXO5, ALDH1L1, RPS15P6, ENSG00000256721, KANSL1, ZNF75D, AZIN1, SMCHD1, NR3C1, ENSG00000154874, CCND3,
AC103591.3, RBBP6, RNVU1-23, H3C8, CCDC57, CRYAB, GTPBP4, KIN, RNF13, CUL3, GRIA4, RBM48, DCPH1, RN7SL608P, CCT5, RPRD2, PURA, STAT2, ZSCAN30, LOC124901405, CPAP, ENSG00000260927, EXD3, H2AC7, OBSCN,
TRAPPC14, ENSG00000226419, MAPKAP1, LINC00933, URI1, XRCC6, RNU6-261P, NUP153, RB1-DT, PEA15, C1S, AL583839.1, FAU, AF230666.1, ENSG00000275693, ENSG00000267980, AL139317.3, AMD1, NDUFA6-DT, NUP35, ENSG00000224727, SH3BP5L, PIKFYVE, SERP1, SDHAP2,
CDK11A, MRPS33, ATXN2L, ARHGAP12, RN7SKP175, SDHA, RPF1, CNBP, ENSG00000270177, RPPH1, SCAND1, SUCLG1, PPAN, PLK2, ENSG00000255819, COMMD2, ACCS, CHIT1, LINC01254, TATDN1, LRRIQ1, INTS14, ERGIC1, NSRP1, SBNO1-AS1,
TAP2, CKS2, AC004156.1, IAH1, ENSG00000255073, MORF4L1, OAF, NOS1AP, ZNF143, AP001062.2, AREL1, MDP1, ENSG00000229539, VTRNA1-3, FCHSD2, SMIM26, RHOQ, ENSG00000261002, ATP1A1, PSMB4, PTPRCAP, NQO1-DT, DMTF1, BDKRB1, TFE3,
SYT7, EPN1, MIR103B1, AC007879.1, AP3B1, CTDP1-DT, KIF5B, BLTP1, PRCP, VAMP4, SND1, ENSG00000277981, ENSG00000197943, SMIM29-AS1, RBSN, MKLN1, RAET1E-AS1, FIZ1, MIP, ZNF266, KIF15, ENSG00000224505, AC112907.1, SMAD3-AS1, TMBIM6,
WNT2B, NMD3, ALK, HERPUD2, AL365181.3, SYT5, JRK, CFAP418-AS1, ZNF91, ZNF148, MSTO1, Z99774.1, AC234772.2, EIF4B, PLAA, EIF3B, KLF10, ENSG00000206828, ENSG00000254275, CANX, WDR74, UTP4, UQCRB, VIM, CLK1,
MIR5689HG, SACK1E, MAP3K7CL, SPX, SSB, MTCH1, ENSG00000256594, SGMS1, EMG1-1, AVEN, GTF2A2, NBPF1, ENSG00000230124, POLR1B, MCM4, ELL3, AP003096.1, FOXM1, ZNF444, KICS2, NPM3, ENSG00000283149, CASC2, ENSG00000254010, ZNF280D,
RN7SL756P, MAIP1, RN7SL16P, JAGN1, C8orf76, PTCD1, PIP5K1A, SMARCA4, HSBP1L1, ENSG00000186301, SELENOI, DNPEP, H2AC4, CYB5D1, SRSF10, UBFD1, PRDM15, RPL39, OGG1, XRCC3, INHBA-AS1, DDX51, ENSG00000004866, RPS15AP30, DNTTIP2,
TACC3, ENSG00000227925, OARD1, GSTP1, PSMD14-DT, LINC02569, RIMOC1, SNORA48, MBNL2, AP3S1, MAPRE2, ENSG00000264772, AC126118.1, SLC38A4-AS1, NRL, MIER1, DTL, ZNF608, TOPORS, ENSG00000272205, SLC16A13, TPCN1, LUC7L3, NEDD4L, LINC03235,
COQ10B, RNU2-70P, ST20, BCL2L13, PPP1R12B, WDR45, RO60, ECI2-DT, C15orf62, PHF11, ACP4, LAP3, RD3, WRAP53, ZNF385D, AL159169.3, MED13L, NEMF, AC104777.2, NDUFAB1, ELK1, ITGB1BP2, ZNF628, NUP50-DT, LYZL6,
ENSG00000280987, SLC35H1, PLA2R1, BRF2, TFPT, CD320, SLC7A11, NRAS, RFC4, SCARNA2, DYNC2H1, MIR554, OTULIN-DT, GLG1, PPIP5K2, BAZ2B, DNAJB2, SPART-AS1, RAP1B, DCAF6, AC079328.2, SORBS2, RPTOR, BNIP1, RPS27,
AC107081.2, SELENOM, ENSG00000213026, MIR194-2HG, ANO1, EEF1E1, SYTL1, PLEKHJ1, RNU5A-1, AL512656.1, MINDY1, PPIL3, MIR331, RMDN3, PUM1, PPP2R3C, EIF4E, OVCA2, AC009961.1, TBC1D32, ISG15, DHX34, GPR176-DT, ARIH2, SCFD1,
SEPTIN9, ENSG00000231626, EIF4A1, TRMT10C, MSH4, PTPN21, ALG9, CAB39, IST1, INHBA, TM4SF4, LIAS, USP2, EDN1, AC019131.1, COPB2-DT, PEX1, INTS4, GABARAP, ENSG00000235701, RNF103-CHMP3, LRATD2, ATPAF2, SLC39A14, TMX1,
GPAA1, ENSG00000175170, GALNT15, GPR39, C1orf53, GUK1, PTRH2, C1orf167, MASTL, AC022784.3, PAFAH1B2, NUDT9, USP39, BBS1, COCH, ANP32E, ZHX1, FTX, ENSG00000227540, GRAMD2B, UIMC1, COL8A1, RPL17-C18orf32, GPN3, MED4,
LOC100419894, RNA5SP38, RNU4-71P, RN7SL444P, ANAPC15, ENSG00000231525, RBM12, TATDN3, HIBADH, MAOA, ZNF337-AS1, RNU1-1, RNVU1-4, FAAP20, SAMD13, BRICD5, DGAT1, RNF139, HSF1, TSC1, EFCAB12, PRRC2A, AC135279.4, AGPS-DT, MEPCE,
MGME1, ZFC3H1, RPS3, RHEB, ENSG00000238045, RGS17, MRTFB, ENSG00000272269, AC099676.1, PALB2, ENSG00000270605, CEACAM19, POMP, ENSG00000275839, CYP51A1, TMED7-TICAM2, AC002310.2, AC019254.1, PMS2, LTBP3, TNS2, TM2D2, FAM47E, AL445685.1, PYCR3,
ANKRD42, ENSG00000248493, ATP9B, RPL7P25, HGH1, EIF2A, HOXA5, PIPOX, PIM1, SLC35A3, ENSG00000174840, ENSG00000273571, BX284668.6, MBNL1-AS1, SLC35A5, UBB, AL139118.1, ACOT7, TLE1, SHOC2, SKAP2, ENSG00000272617, NOA1, WDR43, COQ2,
RMC1, PDXDC2P, HIST2H2AA4, ARF6, ENSG00000235159, NSUN2, GFI1B, AC027801.4, SNORA69, KRTCAP3, AL049775.2, CKS1B, H2AC8, XIRP2, ATXN2, COX6C, CEP170, RNASEK-C17orf49, SNORA74D, CYSTM1, ENSG00000231793, ENSG00000278050, AC104116.1, ENSG00000251279, CREG1,
TFIP11, AL021878.2, BLMH, HSPA12A, RCOR3, CLTA, RPP38-DT, IRF6, MCEE, AC245014.1, SDCBP2, DUSP3, STK35, LINC02029, TPRA1, GOLGB1, USP40, SMYD2, NDUFS2, DSTYK, SIGIRR, AC034102.4, PMS2P3, EIF4A2, ALKBH2,
ENSG00000258790, CCNI, ENSG00000271853, USP48, KLHL35, TSTD1, AC020910.5, HMGN2, EHHADH, ETFA, CDC42SE1, ENSG00000241493, IVD, CNTNAP1, SESN1, AL050343.2, PSME1, AC004930.1, IARS1, MIPOL1, GTPBP1, CDC25C, IGF1R, PSMD7, ZBTB11-AS1,
WDR11, DNAJC3-DT, DHDDS, LDLRAD4-AS3, FLJ30679, CHST11, GON4L, LOC101928053, SH3BGR, ENSG00000258012, ENSG00000236612, AC004477.2, ZNF234, HDAC10, LAMC1, FTL, ANAPC5, SCIRT, TSSK6, FH, GLA, LINC00467, LOC107986951, RGL4, AP001372.1,
TCOF1, ENSG00000263627, CFAP107, ATP5MK, ANKRD42-DT, SNX2P1, SCG5, CAMK2B, PHPT1, SPAG5, PATJ, ENO1, EIF3E, DYRK3-AS1, USP8, RIPOR2, CSK, AL137060.3, MIA2, ZNF583, TEN1, IWS1, TRAM1, NLRC5, LINC01159,
ENSG00000200084, NDUFB5, PPM1B, ZNF581, SEC24A, GPR155, SUN1, RPL3, RNY1P9, ENSG00000245261, ZNF775, AC011511.3, ENSG00000219653, ENSG00000180610, CMTR2, TRIM41, CYREN, PPM1A, MED14, RUSC1, GNAL, PSMA2, ATP5MF, APTR, GBP1,
KBTBD2, MIR3124, AL360012.1, NEAT1, PLEC, SOD2, LINC01962, UBAP2, KANSL2, DNAJB11, ARMH2, MAP3K8, MRPL34, BMF, ENSG00000253401, Z82243.1, DERL1, ENSG00000228506, KCTD2, TPM1, RCN1, GTF2A1, NUP88, ZYX, RPAIN,
ENSG00000240338, SPTAN1, MMS19, NEK9, RHOT1, ENSG00000253875, MAP3K12, ENSG00000279837, SS18, MAF1, GTF2IRD1P1, RIPK1, SF1, ZSWIM8, H2AC21, RPL9, AC011468.5, RPS15, C5orf34, MRPL49, ENSG00000260774, COG5, DCPS, ECD, AL136985.1,
HCG25, RPL36A, EIF2AK4, TMED7, CAMLG, AC004477.3, SPTLC1, MYBBP1A, CCDC18, AC026471.3, SPAG17, EPS15, RANGRF, AL133330.1, RPL5, LOC101927661, PCDH7, PRKACA, LOC105372143, SIK3, AC114501.3, TTLL5, ENSG00000156273, VPS33A, SETD5,
PPP2CA, ENSG00000177822, HNRNPU, CASP8, CASZ1, SRRM2, RWDD2A, RHBDF2, BRMS1L, BCAS3, COX7A2L, TDRD10, MRPL48, RBM27-POU4F3, CASP6, TRMO, GATA6, SREBF1, RPL7L1, AC087439.1, ALDH1A2, AC001226.1, TMEM68, RN7SKP114, UCKL1,
GUSBP11, ANGPT1, ZNF513, GCN1, SAFB, DNAJC19, FKBP4, AL031985.3, ENSG00000265298, HES4, MRPL50, AL162311.3, U2SURP, SNRPB, AL592148.3, DNAAF8, HIGD2A, EEF2, AL133215.3, BACE2, SMG1P3, SUCO, ENSG00000267751, RAP1GDS1, ENSG00000231579,
SMARCE1, ZFP91, ZNF92, DNAJC3, VPS26B, PARP6, ENSG00000234147, AC012615.5, ATPAF1, TSPAN4, G3BP1, NMNAT2, RPS15A, MTCO3P12, XPO6, RNU6-1266P, AL049597.2, AHNAK, DNAAF11, ENSG00000270504, ABHD16A, PAIP2, IFNGR2, MLH3, CHFR,
DCTD, EIF4A3, CDCA3, TXNDC15, KCNK1, DCK, XPOT, ZDHHC7, ECE2, GBA1, CDK5, DHX38, TBX3, ASXL1, ATP6V1A, BECN1, SMC6, RAD52, SAXO3, STT3A, ALDOA, RIC8A, TSLIG3B, C2orf42, RNU6-1307P,
AC087388.1, ENSG00000262420, FLOT2, ATG13, SRSF4, ENSG00000182621, ENSG00000268364, ENSA, USF1, JMJD8, LIN54, SYVN1, CEP44, AL162171.1, P4HA2, HSPBAP1, SEMA4B, ENSG00000260000, IRF9, BCKDHB, API5, VPS26C, PPWD1, DHRS4-AS1, REEP3,
GPT, ELP4, ENSG00000243423, FTSJ3, BSCL2, CCDC127, RPLP0, MTTP, TM4SF1-AS1, DDX49, RFX5, C11orf71, AC011591.1, STIP1, AC139530.1, CKMT2, ITGB4, MIX23, SNX14, AC008906.1, MTND1P15, AP1AR, SEC24C, TARS2, PRAF2,
ICA1L, TRA2B, EIF3J-DT, TGFB2, TKFC, SFR1, CCDC190, ZCCHC8, TMEM168, ZG16B, RRP9, ENSG00000260899, HCG18, MAT2B, ARMH3, PI4KB, EIF5B, B3GNT5, ENSG00000279332, PCBP2, AKAP8L, TKT, B4GALT3, ARHGAP45, LINC02098,
MAP3K10, SNORD58A, CSRNP2, RYR2, PARP3, MRPL46, ORMDL2, DIDO1, MZF1, CALML4, TTC23L, SMCR8, AC104118.1, SURF6, IGLV3-19, NEK11, ENSG00000275674, ENSG00000280046, Y_RNA, AL023693.1, ESCO1, AL353771.1, ARB2A, AHSA2P, FAM194C,
TCF25, PRDX5, ENTPD7, TRMT1L, AL049780.1, RNU6-1211P, COX11, FBXL17, ENSG00000272994, AGBL5, S100A1, PICALM, GALNT1, DTWD2, ZMPSTE24, ENSG00000230165, LINC01271, MIR3143, POU5F1, NCOA7, ZCWPW1, MNMIP1, HLA-E, MYNN, COL1A1,
UBR5, RNVU1-21, DERL2, RAF1, RNU6ATAC16P, ESRP2, FCF1, ENSG00000228791, RAP2C, AC073052.2, GEMIN8, SLC41A2, STX18, CXCL3, NDUFS3, TRIP11, TMEM106A, LOC105370802, AC074194.1, SRP54, CEACAM1, TRIQK, DAZAP2, HEXA, KDM5C,
CHCHD4, TM9SF1, ZMAT5, KLF4, SYS1-DBNDD2, AC126768.2, MUC1, PNISR, SEMA4D, XKR6, FASN, IL40, BCAP29, UBA1, ENSG00000279386, ENSG00000282527, LOC124902280, FSAF1, AC239868.3, ENSG00000197182, UTP6, RSF1, DDX19A, U2SURP-AS1, STC2,
YTHDF3, MSANTD3, STXBP4, PDIA4, NDE1, BORCS7, DUSP6, RNVU1-2, CFAP96, BRI3, ACYP2, ZCCHC7, MRPS15, PABIR1, ERCC5, ASH1L, SKP1, CD55, ZNF528-AS1, ENSG00000279656, CUL7, TEN1-CDK3, TTYH1, ENSG00000236255, LRRC37A17P,
NIBAN1, PTP4A1, B3GALNT1, VAMP3, RNF31, SH2D2A, FDFT1, CCT4, CD44, AC117394.2, MIR5690, ENSG00000236779, CHID1, MIR101-1, NOXO1, ENSG00000251588, MBNL1, KCTD3, HERPUD1, ENSG00000227775, SEC23A-AS1, NDUFV2, SCAMP3, BIN1, ALG8,
ENSG00000278237, KIRREL1, EIF4G2, TRMT112, NOM1, PIGP, SNRPD2, ENSG00000236269, MYO19, ZNF83, CORO2A, ZNF524, USP5, URAHP, DDX19A-DT, SLC38A10, CLASP1, IMPA2, CEP120, FLNB-AS1, SET, RPS15P2, KRT8, PSME2P3, ENSG00000225496,
EMC4, UBXN8, MGAT4B, PTPRM, SEMA3A, LAMTOR3, TJAP1, TIMM9, AC091231.1, MRPS17, RHOC, RPL31, MRPL39, TENM4-AS1, C17orf75, HARBI1, MIR616, C1GALT1, CORO1A, RBX1, ENSG00000224066, CHEK2, CLIP4, UQCRB-AS1, FGL1,
B3GALT9, CARF, ZBED8, NDUFB10P2, STUB1, ST7L, SIL1, ADO, MRPL20, LENG8, NR1D2, RAD17, CFLAR, DYNLT2, ISYNA1, ATP5MJ, LOC124903956, ACTL6A, MELK, SPCS3, AC063948.1, ZNF529-AS1, ANKLE2, CFAP119, TOMM40L,
DENND1B, AL118558.3, PPOX, ADCY7, SLC16A1, SMAD5, PSMD5, ENSG00000251445, AC040977.1, DLL1, ENSG00000174495, AOX1, SGSM2, GNAI3, MIR7974, FAM120B, AP5M1, RNU6-97P, RNU5E-1, GORAB, USO1, ZBED5-AS1, ENSG00000247199, NUP43, ENSG00000262660,
F2RL2, QTGAL, CHURC1-FNTB, AC012181.1, EIF2B2, MORN2, PTOV1, RBM3, SNRPA1, MIR5087, AC015795.1, EFCAB6, TTC12, FAM222B, ACBD3, MTX1, NUDC, MIR574, SNORD105B, INTS6-AS1, ENSG00000251298, SINHCAF, NDUFB9, ZACN, AL391069.3,
BCAR3, DNAJB4, IBA57-DT, RPL7, POU2F1, HMGB3P22, STKLD1, HADH, ALDH7A1, CPNE1, NDUFV2-AS1, ARMC8, AL355490.2, OR7C1, IRF7, ZNF446, ANKRD28, IMPDH2, HDLBP, AC020897.1, SCO2, PDXP, ADGRB3, SHLD3, MIR3661,
TCF4, SLC6A15, AC127002.2, ARRDC1, SNORD58B, NQO1, SNRPG, RNF123, CTNNA1, ENSG00000230021, AC005609.5, SNHG15, MRPL17, NPLOC4, PLD1, RALGAPA1, Z69720.1, SLC3A2, GBP2, ITPRIPL2, NRDC, RPP38, ALG13, SNORA13, ZBTB16,
CETN3, CXCL9, ITGB3, ESF1, CKLF-CMTM1, AKR1C3, TAF13, ENSG00000280326, RNF187, ENSG00000224043, IQCH-AS1, ACTR3, ENSG00000260018, ATN1, TOX4, CYTH2, MIR3649, SF3A2, AC145285.3, THOC6, GTF2H1, SLC60A1, PNPO, SLC9B2, MTMR9,
DESI1, SLC25A35, LAMC2, MOXD1, ATIC, METTL13, MRPS14, MCM2, SCAF11, ENSG00000249572, MAGED1, ACAT1, AKT2, CFAP418, TCF12, SNORD53, THAP7-AS1, SNORA72, LMTK3, SRBD1, PIGW, PTP4A1P3, WDR4, TBL1XR1, PRKAG1,
EEF1B2, SOX6, DEMA1, MIR6892, METTL25B, CP, ENSG00000272579, ARHGAP5, CDHR3, CEP63, AC092944.1, SERAC1, PLOD2, H2BC20P, Telomerase-vert, ENSG00000274716, TENM3, ST7-OT4, AL356488.2, AC022364.1, ZNF574, HADHA, FLVCR1, PIGO-AS1, SRSF3,
TNNT1, KIAA0753, EARS2, MED11, FAM114A1, SAT1-DT, ZBTB20-AS5, ZNF251, SERPINB8, TMEM91, AC025287.3, USP30, WDR46, GTPBP2, NDUFB2, RRP12, ENSG00000278922, PI3, ZNF830, KRABD5, ENSG00000277524, SEH1L, CYTH1, PARP2, UBAP2L,
AP3S2, STAG2, HAGH, GTF3C3, GALNT11, H4C3, ATOSA, LINC01126, DNAJC17, RCBTB2, AL390816.2, AL110292.1, ABCA7, JPX, CCDC71L, USP4, DHFR2, CLN5, ZNF346, CDC50A, IL2RG, EIF3I, AMZ2P1, SMARCA5, ZNF548,
SNORA21, GPR176, PPP1R15B, MIR17HG, TOR1AIP1, ZNF615, PARP10, SNORD2, LRPPRC, LRRC37A5P, BACC1, RAB1B, EIF3L, AP001615.1, RNVU1-19, HARS2, SNRPA1-DT, AC026367.3, EEF1A1, TMA16, DEAF1, C16orf95-DT, ADSS1, UTP18, CDKN2AIP,
CLOCK, POLDIP3, HNRNPL, HOXA4, RNU4ATAC, SEC61A1, CDC5L, GPATCH2, ENSG00000270149, ENSG00000280318, CYP20A1, SYAP1, NDRG1, FAM81A, IL21, LOC105372558, ACTR3-AS1, RABGGTB, ZNF649-AS1, SLC25A10, AC099524.1, SNORD83A, SHMT2, ENSG00000204791, FGF5,
TTC7A, XTBD1, WDR77, AL158825.2, LEMD3, ZNF585A, BET1L, AC008738.3, R3HDM2, AC078883.2, PVT1, EPC1, LUC7L2, INTS2, LOC100287290, SH3YL1, MTFR2, MAZ, ENSG00000237892, KIAA1191, ENSG00000235449, SNORD87, USP54, MBD1, PROSER3,
PSMC3IP, ENSG00000232105, ROGDI, MCTS2, H3-3A, RASAL2-AS1, LSG1, LGR4-AS1, UBE2N, INTS6, ISOC2, CD151, PTGER4, ORC1, ZNF570, ZKSCAN2, ZBTB3, LINC-PINT, SMBD1P, PRKCH, PRDM1, AC016831.1, COP1, TCTN1, ENSG00000234041,
RNU6-545P, HIPK3, ENSG00000250061, TOP3A, ENSG00000246334, LINC00910, AC005696.2, ZNF623
